myeloid leukocyte differentiation
Rattus norvegicus, Gene Ontology annotations

The process in which a relatively unspecialized myeloid precursor cell acquires the specialized features of any cell of the myeloid leukocyte lineage.

Identifier: GO:0002573
Synonyms: myeloid leucocyte differentiation
Parent terms: is a leukocyte differentiation; is a myeloid cell differentiation
Child terms with annotated genes: monocyte differentiation (18); macrophage differentiation (50); osteoclast differentiation (71); granulocyte differentiation (31); myeloid dendritic cell differentiation (25); mast cell differentiation (2); mature conventional dendritic cell differentiation (5)
Aspect: biological process
Evidence codes: IEA electronic annotation; ISO sequence orthology

Genes annotated directly (4):
- Spib (Spi-B transcription factor): involved in, IEA
- Runx1 (RUNX family transcription factor 1): involved in, ISO
- Csf1r (colony stimulating factor 1 receptor): involved in, IEA
- Spi1 (Spi-1 proto-oncogene): acts upstream of or within, ISO | involved in, IEA; ISO

Genes annotated directly: acts upstream of or within, ISO (4):
Hhex, Kit, Psen1, Psen2

Further genes annotated to more specific terms (175):
Lbr Fam3c Itgam Vegfa Ptprv Ca2 Traf6 Junb Ift80 Taok3 Ccr1 Sp3 Il3ra Tgfbr2 Ccser1 Ccl2 Dcstamp Mfsd8 Cd300lf Clpb Qki Gab2 Lrrk1 Ccn4 Ostm1
Diaph3 Thoc5 Cyp19a1 Cflar Dhrs7b Pir Nr3c1 Zfpm1 Cd81 Pparg Fam20c Tf Rbpj Gata1 Igsf23 Tnfrsf11a Kdm1a Csf2 Ccr7 Bmp4 Nfatc1 Cebpa Tspan2 Mef2c Batf3
Il17c Bap1 Ifng Tnfsf9 Sbno2 Cd86 Ccl6 Itga9 Mapk14 Crb1 Dhrs2 Stat5a Ucp2 Il15 Gpc3 Pirb Gata2 P2rx5 Hsd3b1 Il31ra Epsti1 Lyn Camk4 Ap3b1 Vps13a
Cbfa2t3 Itgb8 L3mbtl3 Irf4 Il3 Epha2 Tlr4 Relb Large1 Tlr2 Notch2 Ltbr Tal1 Il4 Gulp1 Ctnnb1 Nkap Gba1 Tnf Nkx2-3 Gata3 Fosl2 Nfix Pf4 Atraid
Ndp Srp54a Lef1 RT1-Db1 Farp2 Ireb2 Itgb6 Csf3 Csf1 Mir25 Fcer1g Eif2ak1 Sh3pxd2a Tcta Abcg2 Calcr Bmp2 Gpr183 Arid3c Tfrc Trem2 Cited2 Anxa2 Ccl19 Cebpe
Myh9 App Foxp1 Glo1 Nrros Gusb Tnfsf11 Batf2 Rxra Slc4a2 Cd4 F2rl1 Npm1 Chuk Src Ccdc39 Batf Tgfb1 Efna2 Prtn3 Acp5 Il33 Pafah1b1 Sirt1 Cxcr4
Mitf Bbln Ocstamp Jun Cd109 Med1 Pde2a Enpp1 Il1rl1 Jagn1 Myd88 Tyrobp Casp8 Ubd Fasn Oscar Pde1b Snx10 Vps54 Naglu Il25 Itgb1 Gimap5 Atp6ap1 Socs1
